Caldicellulosiruptor bescii DSM 6725: curated Gene Ontology annotations
Source: UniProt-GOA
Evidence codes: ISS sequence or structural similarity

glucose-6-phosphate isomerase activity (molecular function, GO:0004347)
- Athe_0619 (Bifunctional phosphoglucose/phosphomannose isomerase): enables, ISS

mannose-6-phosphate isomerase activity (molecular function, GO:0004476)
- Athe_0619: enables, ISS
